GO term: regulation of nuclear-transcribed mRNA catabolic process, deadenylation-dependent decay
Species: Bos taurus
Database: Gene Ontology annotations
Description: Any process that modulates the frequency, rate or extent of nuclear-transcribed mRNA catabolic process, deadenylation-dependent decay.
Identifier: GO:1900151
Synonyms: regulation of deadenylation-dependent mRNA decay; regulation of mRNA breakdown, deadenylation-dependent decay; regulation of mRNA catabolic process, deadenylation-dependent; regulation of mRNA catabolic process, deadenylylation-dependent; regulation of mRNA catabolism, deadenylation-dependent; regulation of mRNA catabolism, deadenylylation-dependent
Parent terms: is a regulation of mRNA stability
Regulates: regulates nuclear-transcribed mRNA catabolic process, deadenylation-dependent decay
Child terms with annotated genes: negative regulation of nuclear-transcribed mRNA catabolic process, deadenylation-dependent decay (7); positive regulation of nuclear-transcribed mRNA catabolic process, deadenylation-dependent decay (11)
Aspect: biological process
Evidence codes: IEA electronic annotation

Genes annotated directly (1):
- RC3H1 (ring finger and CCCH-type domains 1): involved in, IEA

Further genes annotated to more specific terms (17):
- AGO2 (argonaute RISC catalytic component 2)
- CPEB3 (cytoplasmic polyadenylation element binding protein 3)
- ZFP36L2 (ZFP36 ring finger protein like 2)
- DHX9 (DExH-box helicase 9)
- ZFP36 (ZFP36 ring finger protein)
- TNRC6C (trinucleotide repeat containing adaptor 6C)
- CNOT1 (CCR4-NOT transcription complex subunit 1)
- CNOT7 (CCR4-NOT transcription complex subunit 7)
- PABPC1 (poly(A) binding protein cytoplasmic 1)
- ZFP36L1 (ZFP36 ring finger protein like 1)
- TENT4A (terminal nucleotidyltransferase 4A)
- DHX36 (DEAH-box helicase 36)
- SYNCRIP (synaptotagmin binding cytoplasmic RNA interacting protein)
- CSDE1 (cold shock domain containing E1)
- HNRNPD (heterogeneous nuclear ribonucleoprotein D)
- TENT4B (terminal nucleotidyltransferase 4B)
- TNRC6B (trinucleotide repeat containing adaptor 6B)
